Organism: Homo sapiens
Source: Harmonizome dataset DepMap CRISPR Gene Dependency
Set type: cell line
Association: gene-cell line associations by sensitivity of cell line to gene knockdown
Measurement: relative cell proliferation

Genes (2329):
SLC25A16, AKR1B10, PAH, STXBP4, DCDC1, BSPH1, STXBP6, L3MBTL4, CPS1, NAPB, SLC39A2, WFDC3, R3HDML, TMPRSS15, TRAPPC6B, WBP2, CSN2, TAS2R42, EPX, KCNH7, YPEL2, KLRF2, PZP, RGS17, ZCCHC18,
ANAPC16, FBF1, GABRR1, ZNF224, BBS5, SLC7A7, ZNF248, WFDC13, ATXN3, DZIP3, RPS6KA6, DCAF11, SSTR1, LRRC18, CFHR3, CSN1S1, SPESP1, TMBIM6, FRMD7, SGK3, ZNF184, CFHR2, SLC16A9, KCNJ1, TBC1D7,
PRR27, SOX13, ZNF616, TMEM94, ZNF26, IL20RB, CLEC6A, ACAT1, SMIM5, COL13A1, ANKFN1, RECQL5, RUFY1, CSHL1, FABP12, TRMT10B, KLK2, DNAJC12, NSUN7, L2HGDH, TESPA1, PAGE5, CREB3L1, GULP1, PLEKHA8,
KRTAP21-3, ATP5MC3, SLC35F5, PPEF1, MICA, TMPRSS11F, TRIM59, GNPDA2, PLAAT3, HIGD1C, MDGA2, RUNDC3B, ZNF675, ZFHX2, ANXA4, MCUB, KIAA0825, SEPTIN4, EVI2B, NREP, MUL1, EMC9, TMEM33, TMEM26, UGT2A1,
CRNN, NR1D1, RASGEF1A, MCOLN2, FMNL3, ZNF154, PRRC1, ELOVL2, ERCC6, PALD1, SAV1, PTGDR, TDO2, NAPSA, TMEM220, KIR2DL1, CFL2, RNF146, GRB7, C1GALT1C1, GBP3, BICC1, POLB, PMS1, ELSPBP1,
IRF9, HSD17B6, KCNA1, KCNMA1, ZNF214, IFT52, RAB5B, TLR4, MYH6, CCDC125, CXCL10, WFDC12, IFNG, ZNF37A, ITGB4, TOX2, FRMPD2, PHF1, KCTD18, TMEM219, CYP4F3, C11orf65, MDP1, PDE4D, CLTRN,
PARP2, RAB27A, ZNF770, PTPRJ, KRTAP20-1, ZNF682, ZNF19, TANC2, FAM76A, TEX9, HOMER1, MGST1, CCDC54, SENP7, TSNAX, MYO3A, CHMP4A, USP12, HSPA1L, SLC38A11, PMM1, CASKIN2, THRA, TMCO5A, FMO3,
SEMG2, TOMM34, FAM3B, CLEC5A, LRRC20, NDRG2, ADGRF1, HPR, CIDEB, CAPZA2, CTNNAL1, SSBP2, TAFA4, ZNF727, ZNF33A, ZNF233, MSMB, ADCY4, TBC1D19, MYPN, ANGPTL5, ABHD6, PGAP4, KCNK2, ACCS,
ZCWPW2, ZNF433, KRTAP25-1, ZGRF1, WIPF2, MBIP, CD200R1L, ZNF701, ORMDL3, ARL6, CST9L, MGAT4C, MMP14, ZMAT1, ZNF93, BMP5, MAN2A1, DAW1, VEGFD, DCP1B, AP1S2, LLGL2, AIPL1, TMPRSS11A, F9,
SCGB1A1, PLGRKT, DLAT, UGT2B15, CPNE6, PIK3C2A, CCDC190, FAM221B, VSIR, TRHR, CREBRF, GIMAP2, ZNF234, CLCN3, RBM24, MOSPD1, GIPC2, PUS7, RAB40AL, TRMT13, CD300A, PGAP3, MKS1, CCNT2, GNB5,
ARL5A, MEIOB, NAALAD2, HYCC2, LSMEM1, ZNF45, S100A13, TRIM65, EBAG9, ZNF556, TCAP, ZNF665, GUCA1C, NEUROD2, MLF1, SPDEF, BTC, FAM13C, WFDC11, SOCS2, PPP1R1B, LRRTM3, ODC1, SIRPD, CTSG,
USP26, CDK3, SERPINI2, PACSIN1, RTP3, CA10, MAGEB1, SCPEP1, IL1RAPL1, APPBP2, FSCB, GABRB1, ZFP3, OCSTAMP, FGD4, PDK1, TAC1, ZNF429, ELAPOR2, TSPAN15, KDM4C, HTR1E, DPYSL2, KITLG, ZNF503,
UNK, ZNF763, ANG, NCKAP5, MYL10, TET1, LRRC3C, SPIRE1, FCER2, GALK1, WFDC10B, UNC5B, CYP4A22, DNAJA2, CSF3, ZNF77, ODAM, STAMBPL1, GRAMD2A, PJA1, ZNF287, TPTE2, OSBPL11, PNMT, SACK1B,
CTSA, APOBEC3G, TMEM243, IL15, TOM1L1, NYNRIN, SH2D1A, TAS2R16, FGGY, CNTN5, PRPS1L1, PCDHB8, FBXO16, IFI30, TMEM14B, BPI, ZNF43, ARMC1, OMD, XAGE5, FKBP5, DCLK3, EPB41L4A, OTUD4, NDUFS6,
CYP2C19, SLC28A2, NEK3, OARD1, THUMPD3, HS3ST5, HIGD1A, CCN1, DENND2B, APLF, LPAR4, EDARADD, ANK3, TAS2R4, TRIM47, SLITRK6, LRRK2, TP53INP1, LRRC8C, CEBPE, SMIM2, NPAS3, RFTN2, POLR3G, ANKRD61,
COL3A1, CLUL1, MYH1, UNC13D, ZNF816, RNF141, SMARCC2, NT5DC3, GSTCD, CCPG1, RNFT1, BMX, KCTD4, TRPS1, NUDT13, BMI1, WFDC9, ADAMTS14, LEPROTL1, AOPEP, EYA2, PCDHGA9, ZNF432, VSIG4, MAGEB5,
ARHGAP25, GLG1, CCDC112, P2RY4, TNFAIP8, DYNLT2, BMP4, ABCC3, TSPAN13, CREB1, PDHB, OIT3, TCP10L, SLC35H1, SDR39U1, PLPPR4, OSGIN2, BPIFB2, TRAT1, AMELX, C12orf71, CREB3L2, SIGLEC12, HEXB, RTL4,
MFGE8, ZNF227, KPLCE, MYO3B, PTBP2, A1CF, ZNF836, CHN2, SAMD13, EDDM3A, RNASE10, NUP62CL, PPM1E, KDM5B, DGAT2L6, AKAP11, MTF2, RAPSN, PNPLA8, MAPKAPK3, CEP19, ZNF175, GRAMD1C, DTHD1, HLF,
DUSP14, DENND1B, ZC3H12C, MYH15, CHPT1, TLCD5, KRT74, GPR156, SNX4, IKZF3, GMPR2, NAT8, ADAM10, STX2, TFCP2, PLEKHG7, PDHA1, LYLDT1, TRIM23, SCRG1, DPY19L4, SPIN4, MSH4, GSTA4, GSDMB,
CDC20B, PTBP3, UBE2R2, ATP6V1G3, STEAP4, RNASE8, ZNF728, ZBED6, GDAP2, SLC51B, SFTPD, HERC5, ANKRD30A, GLOD4, MCM8, MUC21, SPINK1, REEP3, ZNF69, GREB1, PAK3, TEX101, MGST2, BAMBI, NTS,
PRKAA2, CLCA4, PDK4, HSF2, TOMM7, KLHDC2, CADM2, AADAT, NIPSNAP2, REC8, CADPS2, NRIP1, GSTA5, IP6K2, ANKDD1B, AKAP3, SERPINB5, PMP2, LRRC8D, PCDHGA8, ZNF30, COL24A1, IL17A, ANO10, ATP1B1,
SNX13, SIGLEC9, TSPAN19, RNASE3, TMEM273, DOP1A, POFUT3, TLR2, CFAP47, VN1R4, CHRNA6, MFN1, ZNF677, HFM1, KIF2B, ORM1, GNG12, CABS1, C4orf33, CES5A, SLC22A2, OMG, PRSS37, MTRES1, ZNF559,
CLC, MFSD8, DNAJC5B, ZNF266, TMEM92, UGT1A9, TUT7, EFCAB6, POTEC, AGBL4, SP100, SYT1, PABPC1L, TRABD2A, TYSND1, MDH1, CACNG4, ZBTB49, GCHFR, ZNF714, IL5RA, PPP2R2C, NRG3, CTXN2, EAF2,
SNX16, GABRB3, NAT2, TCN1, STARD3, ILDR2, TAS2R31, AGFG2, CEACAM8, SRPX2, SPINK9, KNOP1, NXPE1, DHRS7C, MINAR2, SLC6A15, ERLN, DNMT3L, MAPRE2, EPHX2, ZNF101, DHRS1, LTA4H, ASB14, IFI44,
CSGALNACT2, BSND, PRR29, LRRC49, MCOLN3, NME1, KIAA1755, GCLM, BRMS1L, CAPN6, OPRM1, CYP2C9, MS4A6E, ZMAT4, COL25A1, DSC3, PHF20, RAPGEFL1, ZNF514, RALB, CARMIL3, MTA3, TREM1, NAT1, PRXL2C,
CRY2, MTNR1A, UCHL3, ZFP69B, TBX5, AS3MT, ICOSLG, ALS2, EIF4ENIF1, SRGN, CHAT, RNF157, AGBL2, FCMR, HCRTR2, PDP2, FAM114A2, ZNF813, STMND1, B2M, MIEN1, ZNF534, AKAP1, GABRQ, SYT10,
PIP4P1, CACNG5, CSNK2A1, PHYHIPL, PIGR, RPL10L, RAD51AP2, PEX11A, LRRC66, UNC79, CALB1, TEX15, CTBS, MANSC4, MROH9, PUS7L, RSRC1, FUZ, PYHIN1, PLAC1, ZNF490, PRKG1, ZNF627, TSSK4, CXorf38,
BRINP3, C19orf84, MYH4, WDFY4, SH3BGRL, CXCL17, ZNF624, PLEKHH2, ZNF780B, ELAC1, AKR1E2, CNKSR3, ZNF841, FBN1, MYH8, MPO, LPXN, SERPINA7, CCR5, PILRB, ZNF569, TLE5, KDELR3, NPY2R, ZACN,
LRRC40, ALDH5A1, CAPNS2, ZNF615, WNK3, CNIH3, RTKN2, DYNLT5, LSMEM2, PHAF1, C8orf74, RING1, ZNF485, PRICKLE1, SLCO4C1, CCR8, CACHD1, TMPRSS11D, IGSF10, CTNS, DNAJB9, PIGA, LEAP2, PSMB11, RBP3,
ZP1, KLHDC1, TMC5, AKR1D1, ADGRB3, ICAM2, BEX2, WBP2NL, BOD1L1, AKAP19, KCNT2, HINT1, PREX2, MTX3, ZNF83, LIM2, NOAZFP, WDFY2, C14orf93, DGKE, CLCA1, PADI3, BMPR2, ACSF3, ERMARD,
TFAP2A, DEFA4, CYP51A1, ACE, CA4, LILRA5, NID2, RNF212B, ARL5C, TACO1, ASPDH, HMCES, LRIT2, ERN1, WFDC2, TMEM179B, NIF3L1, MAEL, ADCY2, TAS2R19, NFIL3, AHI1, PCGF1, NIPA1, IKZF5,
IFNW1, LGR5, GPR32, CXCL12, ZNRF1, CSTPP1, TEX2, MICAL1, MYOT, PCYT1B, SLC35F1, ZNF473, SMAD6, PRMT9, MBD3L1, SACK1D, NFE2L1, NXN, LPGAT1, KIF3A, ZCCHC24, CPSF7, UGT1A1, COQ10B, HERC3,
TSPO2, PKD2L2, RDH16, CPN2, TMEM184B, SPATA18, CACNA1F, MRC2, ASNSD1, CHRNA9, CDYL2, FAM117B, ZBTB7B, CHRNB4, CELA1, MINDY3, SMARCA1, LRRC1, CCDC39, IL11RA, ZC3H12A, FOXA1, PCDHB10, TBC1D32, DAPP1,
DNAI2, SERPINF2, SGMS2, JOSD2, ZNF680, ATP6V0A4, ABCB4, MUSK, CBLN3, NDUFA12, SPMIP7, CARNMT1, MAPK8IP3, EIF4A2, SERPINB12, IBSP, GNAT3, ANTXRL, IRF3, ZBTB14, KLF15, PDS5B, RASAL2, C1orf52, HMMR,
ASPA, TMCC1, ZNF107, REM2, ARSK, CCDC63, EFCAB3, ENTPD4, RESF1, PHF10, CA7, LRRC59, OGFRL1, IFI44L, GALNT1, ENTPD6, ARHGAP44, MTMR4, UIMC1, PRELID2, CLIC2, CD109, PCYOX1, HNMT, GJB5,
TRPC4, ANTXR1, PLS1, LAMB1, TMEM252, OTOL1, CFHR5, ARHGDIB, RAD21L1, KRTAP9-1, ZNF442, LCE6A, ZNF230, XIRP2, ZNF223, HDIP1, CDK18, NFKBIA, MAGEB18, ASPH, ACOT13, KRTAP6-1, CNEP1R1, CC2D1A, YIPF7,
BTN3A1, HARBI1, UPK1B, NIPSNAP3B, RELL1, MRGPRX1, ZPBP, VEGFC, ZNF239, CFAP45, CD48, TSLP, DEPP1, ZNF32, BLZF1, PRSS38, CEACAM5, RPS27L, NKX2-8, FGF9, RAB2B, STAU2, CMKLR2, PGAP6, PSORS1C1,
FZD3, ASB8, AGGF1, STYX, SMARCD2, IL26, CMTM3, MAGOHB, ACADSB, EFCAB12, RAD54B, ZNF267, GPD1L, TMX3, CEP95, GYPC, INO80E, CWH43, RUFY2, NADK, CTLA4, HNRNPLL, CALR3, VN1R2, PLA2G1B,
SNX24, NEK2, LYRM7, TRAF5, GKN1, MTRF1, IL12RB2, ZDHHC7, COL4A5, LRMDA, KCTD11, BCL2L12, RNASEL, CCNG2, RNF43, CA2, ABCB9, SIGLEC5, AP1G2, ZNF577, TMC1, DTD2, ZMAT3, ACAT2, CCDC15,
ZYG11B, FOXK2, CYP2C8, CDKL4, KLF9, MSANTD3, EVI2A, HDX, LYZL4, WFDC8, HPS4, SGPL1, SLCO6A1, COL21A1, POPDC3, KIR3DL2, HELZ, CDCA7L, MNS1, ZNF610, PCDH18, CNGB3, GSDMA, C12orf75, TMOD3,
ART5, SLC18B1, CLNK, SUGCT, C1orf54, CUEDC1, GCNT2, ALKBH3, ARF5, G2E3, EYA3, EGR2, HLA-G, ADGRE1, RNF138, NOL4, PCBD1, FIGNL1, ZNF177, AKT1, CUZD1, MBL2, ZNF557, RBKS, PROS1,
MYL1, TMEM100, ZNF182, SMIM14, AURKC, TTC19, PCP4, OXCT1, ZCCHC10, KDM1B, SLC6A6, GRXCR1, ZNF92, GDF2, TSBP1, SOS2, SNX6, FRMD3, RBM23, TMEM255A, ZNF853, CNTN1, CD34, ZSCAN31, SLC44A5,
CGGBP1, PRSS58, HSF5, BEX3, S1PR1, SDHAF4, APOC2, NCR2, EHD3, ZCCHC17, GJA10, ZCCHC13, KRT3, RFX3, PHTF1, RTCA, ZNF563, ZMYND12, PDE1B, CHIC1, HADH, TOGARAM2, TRIML2, KIAA1210, STK26,
KRT76, DUS2, TECRL, HSD17B2, EREG, ADGRG2, ARMC12, CAPN3, ZNF250, TNNI3K, JMJD1C, C1orf185, ZNF776, MYL2, SH2B1, TRIML1, ZNF880, RHEBL1, SCTR, GIN1, MOS, PNP, BMPER, CXCL13, ROBO1,
MYCBPAP, FAM177A1, MX2, BPIFB6, GYPA, ABCD2, C5AR2, ZNF510, CHCHD5, NTRK2, SPINK8, SERPINA1, MAOB, MS4A3, AFTPH, IQCH, PCDHGB7, ZNF138, CDH24, PSG4, DNAH7, GLRA3, INVS, MACROH2A2, GDF5,
NT5C1B, C5orf15, ADCYAP1R1, DSPP, DNTT, RASSF4, DCDC2B, ACAP2, NUDT9, REN, SMDT1, ZC3H11D, MALT1, NELL1, HEATR6, ZNF587B, STX8, PPP1R9A, LIMK2, CDH20, UBL4B, MTPN, RIPPLY1, WFDC6, DNAAF1,
FBXW7, ODF2L, ZNF800, RNF133, VSNL1, N4BP2L2, CELA3B, B3GLCT, CAP2, RXFP2, KLHL12, DNAH9, NOG, TRIM38, CDO1, C10orf53, RGS5, FRYL, ACBD3, EDIL3, LILRA2, CDH23, FAM76B, ACSM2A, AKAP4,
GPR148, TSLIG3A, ASF1A, PLCB4, SRPX, CLEC2D, IPMK, RNLS, CYP2C18, SLC41A1, ANKIB1, PIGP, PCSK2, LY6H, APOL1, ABRAXAS2, YWHAB, NEK11, SLC7A8, INHBA, PABIR2, ANKRD40, GPR161, RNASE6, UGT1A5,
TOB1, HNRNPF, DRC8, CDKN3, UPB1, HCN4, TNFRSF17, UGT2B4, NFU1, FRMPD1, PRDM11, HDHD2, KIAA0408, HBP1, MRGPRD, ARL14EP, KIF1C, SYNE2, SMIM13, NUBPL, PPP1R1A, RBIS, PTGER2, SLC27A6, BANF2,
C22orf42, EXTL2, HCLS1, CFAP20DC, PROK2, ELK4, SERTM1, GPAT4, PGM2L1, SLCO1A2, FBXW2, PRUNE2, ASPHD2, S100A2, TSPAN31, ALDH6A1, ARID4B, PCDHB12, CRYGC, ARL15, RAB41, AP3S2, B3GALNT1, FGF7, ZNF304,
TRAPPC3L, IGSF1, MUC15, KCNF1, RAVER2, HES2, ZNF226, COL11A2, ARHGAP15, FLT3, ITGAX, DHX40, SLC17A2, ELF1, TSPAN32, GPR4, ASB17, LY6G5B, CAPRIN2, FAM168A, AWAT2, ZIM3, STK33, ZNF860, PCDHGC5,
MRGPRX4, KRT9, HSD17B3, ANGEL2, TENT2, LTB4R, SLC26A8, ZNF506, CNTF, EZH2, HSD17B14, GPX7, PIGC, SH3BGRL2, DOC2A, RORA, PLAC8, LYSMD3, ZNF496, C6orf62, FBXO21, DDI2, AK9, IER5L, RLIG1,
SVIP, NME7, USP33, JAM2, TAS1R1, CCNB1IP1, SYT2, ABHD12B, SLC26A5, AKAP6, ZNF549, FREY1, ANKRD24, IL4, IFI35, CRHR2, IFNK, TSPAN6, PREX1, HEG1, ZNF681, PEX11G, FUBP1, EOGT, MOSPD2,
SPINK7, ABCG8, GPM6A, C9orf153, LYVE1, MAGEA1, KCNB2, NPHP1, TBK1, TNFRSF10A, ALX1, PDCD4, RPEL1, KLHL28, FAM120B, TET2, ZNF600, TMEM150A, MRAP2, SUN2, C16orf78, GABRG3, ZNF749, DNAH3, RBPJL,
HEYL, CRISP3, F11, MEI1, NR5A2, NBL1, AKAP9, PTPRN, STX10, SLC5A12, FAR2, SARAF, XK, ZNF337, ADAM28, FSD2, IFNA6, JAKMIP2, KCTD7, RORB, CCDC13, RAB29, NDUFA3, FBXO38, ACER2,
MMD, SPOCK2, IL34, SGCZ, ZNF331, LRRC2, GABBR2, TMEM244, TAS2R40, TFEC, SOX6, CBX3, PLA2G15, ANKRD42, TGM1, ATP2A1, GOLM2, MGME1, THYN1, RPGRIP1L, TBXAS1, PRKD1, PCGF3, M6PR, IFT80,
ZNF594, ZNF460, REEP4, NT5DC2, SMCO4, NDRG3, OTOA, LYZL6, ERAP2, GPR12, ATP8A2, DEPDC1B, ANGPTL7, LIMD2, PCBD2, CNPY3, NDP, WDR72, MAGEB16, ADAMDEC1, RNF215, PIP5K1B, NANP, EXD1, ZNF284,
MCTP2, TAF9, MPHOSPH9, CIMAP2, CXXC5, CNPY4, C10orf71, KCTD19, TMEM132A, DDO, DHRS4L2, PI4K2B, ARRDC5, XCR1, SEC14L6, ACTA2, MFSD11, DCP2, TFEB, IL13RA2, SNAI1, INHA, BIK, RNASE2, FNDC3A,
ZNF28, GNAI3, RCN1, SLC12A5, BCAS3, ALG10, RGS16, NEBL, STATH, MCHR1, PLCD4, LIPH, S100A1, CEP112, H2AZ2, GMFB, CYBA, YPEL4, IFNAR2, NKG7, DUS4L, ZNF33B, DUSP13B, LRP12, CD3E,
PDIA5, ALAS1, SH3RF2, IYD, PRKCB, NCDN, LRRIQ1, SMCO3, IZUMO2, REXO1, DEFB121, KRTAP24-1, BTBD8, RANBP3L, ZNF891, GLP2R, CRACR2A, SH3GLB1, RHEX, CGREF1, CCDC150, CASP2, PTAFR, PSG9, ASCL3,
CHRM4, PRR4, CCDC121, DIPK2B, PLK3, PDE4B, USP15, C11orf42, FDX1, ZNF470, FKBP3, ZNF140, ZNF397, CWC27, DMXL1, CFH, TTC23L, GNAQ, STRADA, POF1B, MIEF1, CXCL3, EPYC, SLC22A17, MCCC1,
FNDC5, AGT, RAP1A, PNLIPRP1, PIGK, RHAG, YWHAQ, EID3, H6PD, STARD5, RXRG, SUCLG1, WDR81, RNF128, CCRL2, GATM, CDC42BPA, MMUT, SPAST, TNP1, SPATA4, GCNT1, ZNF483, ADH5, KIF5B,
RBL1, SPAG6, TGFBR3, TRIM5, DHRS2, MFAP3L, GBP5, SPACA7, DOK1, RNF121, ADAM17, MPP7, SEC23A, PLA2G12A, CHAC2, H3-3B, PDE8A, TAS2R20, LCAT, STEAP1B, KLHL2, CCR3, ITM2B, BZW1, CCDC170,
ZNF541, SALL2, MPC2, CLDN10, SLA2, SDC2, PIGB, C1orf141, RNF6, RGS11, CTNNA2, CD40LG, TMEM43, CCDC82, METTL13, GAS7, MICU1, ETNPPL, NUSAP1, IMMP1L, PHF3, CEP20, NEK5, CLCC1, CAPG,
PGAP1, RFPL2, APBB2, P4HA3, EDDM3B, ZNF737, C1GALT1, INPP4B, HOXC8, QRICH1, GAB1, SNX10, SCCPDH, PFKM, B9D2, BAG1, CREB3L3, SLC71A1, PXMP2, ACTRT1, COMTD1, CEACAM1, SLC25A43, CFAP92, MYO1E,
AASDH, CABCOCO1, DMAC2, C10orf105, GNG10, TYW5, TEC, KLRC1, ADCY5, ABCD3, FAHD2A, BAAT, EEF1AKMT2, ATL1, OSBPL1A, HEPH, USP38, ERC2, DNAL1, ARID5B, CABP5, CRHR1, RBM41, RASD1, CALB2,
TMEM14A, FTL, YY1AP1, C5, CRMP1, SHISA4, NDUFA5, KIAA0232, RFC1, TMEM50A, ATXN1L, PLAG1, ZNF84, NGLY1, ERBB2, BPIFA3, GRIK1, PTCD2, NCBP3, CRISP2, CFAP97, CXCL16, CLOCK, KDM7A, TOX,
VAMP5, PTRH2, SLC22A14, GDAP1, STX6, LAX1, CNR1, CEP162, TMEM168, SESTD1, CFAP144, TAS2R38, SPOPL, ANKRD12, CATSPERT, ANXA1, SFT2D1, CDKL3, LILRB5, SERINC3, CXCR4, PHLDB3, SPATA6, GNG2, TRIM9,
EVC2, CCDC30, IREB2, PHC2, NLRC4, ZNF486, EYA1, ZFAND4, FPR1, LPO, BCLAF3, SPATA12, RHO, TRPC1, ARMC9, PPP1R17, ITPA, AJUBA, TMEM160, NDUFS7, GFY, LYPD5, UBXN11, OSBPL3, IQCJ,
MAT1A, FCAR, ARAP2, LBP, SHBG, ZNF726, DRC1, PRG3, DOK7, ZNF474, NR2C1, IL1A, SMIM29, CC2D2B, ABHD17B, CDC14B, STMN2, ZBTB33, CTPS2, PTPRD, MRC1, SP4, BAHD1, IFT46, ZNF408,
GCNA, ZNF148, DDIT3, XDH, RNF34, PCDHA13, TMEM175, TSKS, DCK, SCRN3, TFE3, WAPL, BLMH, TAS2R39, ZNF229, TMTC4, CMTM5, MIER1, ZFHX4, ZNF16, CCDC32, VPS37C, EGF, S100P, MSRA,
EPN2, SCGB3A2, CPSF4L, PBOV1, CACNA2D3, USP17L10, CX3CR1, SPTSSB, UPP1, HSP90AB1, LZIC, HECTD2, CORT, TAL2, POGLUT3, ATP2C2, PTPRO, HCRTR1, CD226, IQCF5, SFT2D2, ZNF347, PRR16, POLR2M, CACNB1,
SLC17A3, ZNF750, AMOTL1, PROKR2, ADGRA2, NT5E, POLQ, FSHB, BAZ2A, TCEA3, PXT1, NAGA, ZNF780A, SLC18A3, GCA, DUXA, IWS1, RNASE1, GALNTL5, SUN3, B3GNT5, NRG4, LCT, ZNF99, TPPP2,
UGT1A10, HPRT1, GABRA4, CTNNA3, MOGAT2, PIAS2, TLCD4, ZNF81, H2BC1, ATL3, GCDH, TEX30, EFNB1, LIN54, CCL16, CCDC83, LYRM1, ARHGAP17, CRLF3, SLC39A13, TRMO, ZNF660, NCEH1, SECISBP2, TRAF3IP3,
CIP2A, TPD52, FBXO10, FRMPD4, CES1, PRR5L, ENDOU, NDUFB2, TMEM45B, ARFGEF1, GUCY2D, PLD3, RASSF3, CD27, NCAM2, ZNF653, ZNF430, ZNF44, FAM171B, TPD52L1, MAP3K8, HTR2B, TPGS2, ZNF512, NDUFV2,
REXO2, ZNF80, RREB1, ANAPC13, SSMEM1, HECTD1, UCP1, CEP41, ZNF76, TTC14, SLC5A9, JMJD7, OGN, ACSF2, AKAP7, LMO4, OMA1, UBL3, RNF148, BCHE, CAPSL, CARD8, RGS1, DPYD, DLGAP4,
ALCAM, CD200, SH2D7, STING1, STIMATE, ACSM3, CKLF, ARHGEF9, ULK2, GLI3, METTL22, DECR2, ZNF729, AZI2, RADX, MUC7, SCAF4, OAS2, SAMD4B, CCNE2, ARL13A, NODAL, ARL8A, TIMMDC1, NCMAP,
SLC35E1, DSC1, UNC5CL, ZNF280C, DRC2, NUB1, TMEM106C, C1orf146, ZNF768, GRXCR2, PLA2G4A, TMPRSS11E, LRRD1, RASA1, CMTM1, VNN1, TMEM87B, ELMOD2, LRP1B, BTBD10, NPFFR1, WASF2, TMED6, SLC7A6, PIGN,
MIB1, EFNA5, ZNF664, SDSL, RERG, FASTKD1, SECISBP2L, AP4S1, DENND11, TSPAN33, RNASE13, IL9, TEX13B, ZNF564, FXR2, HSPH1, TMEM102, SYNJ1, NAA40, ARMH1, TMEM237, DMD, CPEB1, PLLP, ADO,
PSTPIP2, AGXT2, TMEM106B, PLA2G7, ZFYVE9, LGALSL, NR1D2, AP4E1, CEP78, KIAA0930, RALGAPA1, PXYLP1, PLA2G12B, CXorf65, DUSP2, REV1, FER, LRRFIP2, TIA1, REEP5, ROR2, STRN, RHNO1, MAJIN, NDUFA9,
POLN, ST3GAL5, GMCL1, CCDC182, GZMK, DOCK6, CATSPERD, RNF32, GIGYF2, CYP11B2, C3orf18, FGFR2, CYB5R2, FAM204A, SUCLA2, HP1BP3, ACVR1, TREML4, MTF1, SAR1A, NKTR, SERHL2, KIF20B, ITPRID2, KRT10,
SLC25A53, DESI1, GOLGA7, A2M, GCM1, TSPAN3, TK2, SETMAR, SEC23B, TTC9B, SYPL1, CDKL2, NUDT15, NRBF2, ZNF208, DNALI1, SNCAIP, DDX60, ZSWIM7, GSTA3, CXCL9, STOM, AP3B2, RNF181, MR1,
RASAL1, SLC20A1, BRDT, ARHGAP19, KCTD3, SPATA45, PLEK, SLC1A1, HEMGN, PLA2G3, COIL, LRRC34, CDKL1, COL1A1, HEMK1, PLBD1, HAVCR1, MT3, RAB6B, SNX7, KANK2, DHX30, CHD8, CUL9, TCP11,
EDAR, ILRUN, BROX, CDRT15, ERI2, MREG, CALHM4, SIRPB2, SLC22A8, SLC25A35, GUCY2F, PLA2G2E, PPP1R3E, FRMD5, TOX4, LRCH1, WWOX, HAPLN1, ALDH1A1, UBFD1, UBA7, CAB39L, ISCA1, MTERF1, MARCO,
TLR8, TEX26, VPS13B, SPIN1, EIF4EBP1, NR1H3, NCALD, GNB4, ZNF225, GCC2, IL4R, WBP4, MRGPRX2, TNRC6B, DRD5, OAS1, ADGRG7, TTC24, KANSL1L, SCN3B, ZNF114, HS2ST1, SLC16A12, IL37, TSSK2,
KIR2DL3, ZNF311, NIPSNAP1, ATP13A5, HSD3B7, BBS1, CRTC3, POSTN, ABCB5, ATG13, PPP3R2, SIGLEC7, ITGBL1, DNAI3, C8orf88, MSMO1, NFYA, ZNF530, ZBTB6, ZNF74, GBP4, TMEM115, TMEM116, KCNA2, COL6A6,
TAS2R5, KLKB1, ANKRD17, MVB12A, MTFR1L, ZC3H6, NT5DC1, EDC4, SLC2A2, AVL9, FOLH1, FAM229B, IFT88, YTHDC1, LHFPL5, MBTD1, VEZF1, PRKAB1, ABCG2, KRTAP19-8, NDUFB5, THADA, TLE2, SGMS1, NSUN3,
CSDE1, CAMK2A, ORM2, CYP19A1, ARHGEF40, MTNAP1, TLDC2, ZNF546, SERINC5, RBM46, CLCN1, MSL1, ZBED8L, ALOX5, DLL3, MS4A2, LILRB4, COX10, NMI, CSPP1, DEFB129, ZNF528, TEX44, STAU1, IRGM,
ADNP2, RABGAP1L, KCNH6, TLR5, ANTXR2, ADAM2, AGBL1, SLAMF7, SLC25A26, DOCK9, HMBOX1, TMEM17, PIGT, FLG, ITGB1BP1, ZCCHC4, HECTD3, CD79B, PIWIL2, NMNAT1, ITPRIPL2, LAMP1, HLTF, TMEM207, ARMCX3,
MROH2B, ST6GAL1, KLK7, CEP83, ZNF410, SMIM20, ZNF79, MFAP2, FBP1, ZNF878, MOB3C, ZFP90, GZMH, C8orf34, IFNLR1, POLK, ZNF488, PPP6R3, PLIN1, IGFL3, B4GALT5, NMU, NACA2, ST3GAL3, CHL1,
GRHL2, TXNIP, NARF, USP32, PGRMC1, DST, USF1, TGOLN2, SREK1IP1, CHRM1, ASCC3, RAB32, PGBD4, MMP3, RYR2, IL12A, MIX23, TRIM63, ZNF683, GSTZ1, ZNF253, BTG3, ARHGEF10L, APOC4, RUFY3,
CREB3L4, ZNF391, ZNF804B, PIP, XPO7, NRSN1, ZNF112, SOS1, RNF111, RSU1, SEMG1, IKZF4, AKT1S1, ADPRH, MBOAT1, AMBRA1, DHX29, PDK2, ESCO2, FAM170A, KIAA1217, NSUN6, FAM194C, CARNS1, ENTREP2,
ADAM32, BEND2, SCN2B, SULT1C4, MIGA1, RSAD1, AGO4, OAZ3, PDSS2, LIMD1, TMC7, TNFSF8, RAPGEF4, VRK3, LIX1L, SORBS3, KBTBD4, SLC38A2, TIMP3, INSL4, ANPEP, IL17RD, SLC12A9, PDHX, ADAP2,
RTBDN, STRN3, FAM149B1, NSRP1

Gene list: UACC893
Link: https://depmap.org/portal/cell_line/ACH-000554
